GO term: regulation of lipoprotein metabolic process
Species: Danio rerio
Database: Gene Ontology annotations
Description: Any process that modulates the frequency, rate or extent of the chemical reactions and pathways involving lipoproteins, any conjugated, water-soluble protein in which the nonprotein group consists of a lipid or lipids.
Identifier: GO:0050746
Synonyms: regulation of lipoprotein metabolism
Parent terms: is a regulation of protein metabolic process
Regulates: regulates lipoprotein metabolic process
Child terms with annotated genes: regulation of protein lipidation (1)
Aspect: biological process
Evidence codes: IBA biological aspect of ancestor; IMP mutant phenotype

Genes annotated directly (2):
- angptl8 (angiopoietin like 8): involved in, IBA
- cobll1a (cordon-bleu WH2 repeat protein like 1a): acts upstream of or within, IMP PMID:38699158

Further genes annotated to more specific terms (1):
rabl3
